Relations of Homo sapiens LINC00471 in curated interaction databases, through Pathway Commons

LINC00471 interacts with RRP36 (IntAct/BioGRID) [PMID 30021884].